Organism: Homo sapiens
Source: Harmonizome dataset GO Biological Process Annotations 2015
Set type: biological process

Genes (78):
ARF1, ARF3, ATM, CD81, CDIPT, CDS1, CWH43, DPM1, DPM2, DPM3, FGF2, FIG4, IMPA1, INPP4A, INPP4B, INPP5D, INPP5E, INPP5J, INPP5K, INPPL1, MPPE1, MTM1, MTMR1, MTMR14, MTMR2,
MTMR3, MTMR4, MTMR6, MTMR7, OCRL, PGAP2, PGAP3, PI4K2A, PI4K2B, PI4KA, PI4KB, PIGA, PIGB, PIGC, PIGF, PIGG, PIGH, PIGL, PIGO, PIGU, PIGV, PIGY, PIGZ, PIK3C2A, PIK3C2B,
PIK3C2G, PIK3C3, PIK3CA, PIK3CB, PIK3CD, PIK3CG, PIK3R1, PIK3R2, PIK3R3, PIK3R4, PIK3R5, PIK3R6, PIKFYVE, PIP4K2A, PIP4K2B, PIP5K1A, PIP5K1B, PIP5K1C, PLCG2, PTEN, PYURF, SACM1L, SH3YL1, SLC27A1, SYNJ1,
SYNJ2, TPTE2, VAC14

Gene set: phosphatidylinositol biosynthetic process
The chemical reactions and pathways resulting in the formation of phosphatidylinositol, any glycophospholipid in which the sn-glycerol 3-phosphate residue is esterified to the 1-hydroxyl group of 1D-myo-inositol. (Gene Ontology, GO_0006661)
Link: http://amigo.geneontology.org/amigo/term/GO:0006661
